Gene list: Trichorhinophalangeal syndrome type 2
Species: Homo sapiens
Database: Enrichr library Rare Diseases AutoRIF ARCHS4 Predictions
Set type: genes associated with a disease
Resource: https://amp.pharm.mssm.edu/geneshot/

Genes (200):
ACTN4 ADAM9 ADGRA3 ADIPOR2 AFF4 AJUBA AKAP11 ANKRD17 ANLN APP ARFGEF2 ARHGAP21 ARHGAP29 ARHGAP35 ARHGAP5 ARHGEF12 ASPH ASXL1 ATL3 ATP2B4 ATRN BACE1 BCAR3 BMPR2 BPNT2
C1R C1S C4A C6orf89 CAMSAP2 CANX CDC42BPA CDC42BPB CDCP1 CDH11 CFI CHPF CHST3 CKAP5 CLOCK CLTC CNOT12 CNP COL16A1 COL17A1 CPD CREB3L2 CTNND1 DCBLD1 DIP2B
DLG1 DOCK1 DSP DST DYNC1H1 EDIL3 EEA1 EFR3A EHBP1 EPHA2 ERBB3 ESYT2 EXOC6B FAM114A1 FAM120A FAM91A1 FAT1 FERMT1 FKBP9 FLNB FMNL2 FN1 FNDC3B FRMD6 FRYL
FZD6 GANAB GJB3 GLUD1 GNG12 HDLBP HIPK2 HP1BP3 HTRA1 HUWE1 IL6ST IRF6 IRS1 ITCH ITGA2 ITGA3 ITGA6 ITGAV ITGB1 ITGB4 KCNMA1 KCTD3 KIRREL1 KTN1 LAMA3
LAMB2 LAMC1 LAMC2 LAMP2 LIMA1 LPAR1 LRP5 LTBP3 LURAP1L MACF1 MBNL2 MBTPS1 MED13 MMP10 MPRIP MRC2 MYO1B MYOF MYORG NCKAP1 NDST1 NF1 NFE2L2 NNMT NRG1
OSMR PALS1 PDE8A PDS5A PHLDB2 PKP4 PLOD2 POFUT1 POGZ PPFIBP1 PRNP PTGFRN PTK2 PTK7 PTPN11 PTPN14 PTPRK QKI RAB3GAP1 RAD21 RALGAPA1 RALGAPB RAPH1 ROCK2 RRBP1
RTKN RYK SAMD12 SASH1 SCRN1 SDC1 SEC14L2 SEC61A1 SECISBP2L SEL1L SEMA3C SERINC2 SERPINB5 SFN SH3PXD2A SLC38A2 SLC39A7 SLK SNX33 SORT1 SPAG9 SPTBN1 STAG1 STT3A SYNJ2
TANC1 TANC2 TASOR2 TEAD1 TINAGL1 TIPARP TJP1 TM9SF3 TMED7 TMEM131 TMEM144 TRAM1 TRAM2 TRIO TRIP11 TRIP12 TWF1 UBE3C UBE4A UGGT1 ZC3H11A ZDHHC5 ZFP91 ZHX3 ZMYND11
